ABalpaa
Caenorhabditis elegans, WormBase anatomy annotations

embryonic cell

Identifier: WBbt:0006338
Parent terms: is a embryonic cell

Genes expressed here (5):
- egl-18 (Putative transcription factor egl-18): WBPaper00004833
- elt-6 (Transcription factor elt-6): WBPaper00004833
- hcp-3 (Histone H3-like centromeric protein hcp-3): uncertain, WBPaper00005281
- nhr-2 (Nuclear hormone receptor family member nhr-2): WBPaper00040986 | uncertain, WBPaper00002779
- pes-1 (Forkhead box protein pes-1): WBPaper00040986; WBPaper00001926

Genes expressed here: WBPaper00040986 (17):
- hlh-26 (Helix-loop-helix protein 26)
- hnd-1 (Hand transcription factor 1)
- sdz-38 (C2H2-type domain-containing protein)
- aptf-4 (Transcription factor aptf-4)
- ref-1 (Regulator of fusion ref-1)
- hsp-3 (Heat shock 70 kDa protein C)
- tbx-37 (T-box protein 37)
- sdz-28 (BTB domain-containing protein)
- egl-27 (Egg-laying defective protein 27;GATA-type domain-containing protein)
- lsy-27 (Zinc finger protein lsy-27)
- his-72 (Histone H3.3 type 2)
- F38C2.7 (C3H1-type domain-containing protein)
- tbx-38 (T-box protein 38)
- pha-4 (Defective pharyngeal development protein 4)
- tbx-11 (Putative T-box protein 11)
- hmg-11 (HMG)
- B0310.2 (C2H2-type domain-containing protein;Putative zinc finger protein B0310.2)
